Brain - Cerebellum Male 50-59
Homo sapiens, Enrichr library GTEx Tissues V8 2023

Set type: genes expressed above or below average in a tissue or tissue sample
Resource: https://gtexportal.org/home/

Up-regulated or higher (100):
ACAP3, ARHGEF33, BRICD5, CNPY1, RAB37, LHX1, SLC35F4, CELSR3, BARHL2, IGLON5, PRR35, WSCD2, EN2, ABCG4, SLC8A2, ST8SIA5, SHISA8, MDGA1, GALNT9, PKD1, FAT2, DISP2, SRRM3, STRC, SHF,
KCNK9, ZIC3, MYT1, SBK1, SKOR1, CARMIL3, TRIM3, ADAM11, OR1F1, CKMT1B, TRIM67, CBLN1, KCNC1, ZFYVE28, ZP2, FGF17, CDH15, TRIM9, SRGAP2, FGF3, PPIP5K1, SLC6A7, PLEKHD1, RGS11, TMEM178A,
PRSS51, PVALB, NEUROD2, ZIC2, ALS2, CLK4, NBPF20, MTCL2, PCLO, MCF2L, BARHL1, GABRD, TFAP2E, GRID2IP, ZIC5, TMEM132E, CPLX4, CAMKK2, PAX6, GRM4, MEGF11, TLX3, TMC2, LCN8, KCNAB3,
SLC1A6, MTCL1, ZIC4, TMEM145, CDH22, XKR7, RNF112, RBFOX3, SLC22A31, CACNA1A, OTX2, TMEM266, TLE2, SRRM4, GRIN2C, DAB2IP, CBLN3, CCDC175, MMP24, UNCX, KLHL3, AKAIN1, PPFIA4, GNG13, STXBP5L
